# hsa-miR-4662a-5p

Organism: Homo sapiens
Source: DIANA-TarBase v9

Targets supported by HITS-CLIP (197):
ACSS2, ADK, AFF4, AHCYL1, ALMS1, ANKIB1, ANKMY2, ANKRD17, ANKRD50, ANLN, AP3S1, AP4B1, ARHGAP35, ATMIN, ATP2C1, ATP5F1A, ATP6V0A1, ATP6V1D, BCKDK, BCL6, BLTP1, BMI1, BRIP1, BZW1, CADM2,
CAPZA1, CASK, CCNT1, CDC20, CDC37L1, CEBPZ, CERS2, CLTC, COPS2, CPNE8, CREB3L2, CTNNB1, CUL2, DCN, DDAH1, DFFA, DHX38, DIAPH1, DMXL2, DSCAM, DYNC1H1, E2F3, EIF1B, ELF1, EMC4,
ENC1, ENO1, ENSG00000249967, ENSG00000266086, ENSG00000285253, ERBIN, FAM110A, FANCI, FASN, FBXW7, FEM1C, GABARAPL2, GAS2L3, HACL2, HECTD1, HMGB3, HNRNPH2, HNRNPR, HSPA9, HUWE1, IARS2, INAFM2, IPO7, IRS1, IRX3,
ITPRID2, JAK1, JPH1, JUP, KANSL1, KIF16B, LGR4, LIN54, MAP3K1, MAP3K2, MAP4, MAP4K5, MARCKS, MCPH1, MCU, MDN1, MEF2D, MIA-RAB4B, MKNK1, MOGS, MSH6, MTMR3, MTMR4, MYC, NCOA3,
NCOA4, NEB, NEDD9, NELL2, NMRK1, NOP58, NUCKS1, NUP88, OCIAD1, OS9, OSBPL1A, PACS1, PCNX1, PDCD11, PDS5A, PEX13, PFKL, PHF14, PI4K2A, PLAA, POGK, POMK, PPP1R10, PPP6C, PRKAA1,
PRPF40A, PTEN, PTPN4, PURB, RAB10, RAB18, RAB4B, RACGAP1, RACK1, RASA2, RBM12, RBM39, RHOT1, RLIM, RNF139, RPL32, RRM1, S1PR3, SAE1, SCYL1, SEC31A, SEC63, SESN3, SETX, SF3A1,
SF3B1, SLC25A3, SLC25A30, SMARCC1, SMG7, SNX27, SPRED1, SRGAP1, SRM, SRSF1, SRSF10, SRSF3, STK31, STRAP, SYDE2, SYTL1, TAOK1, TBC1D9B, TBL1X, THBS1, TIAL1, TIMELESS, TMEM131, TMEM168, TOMM20,
TOP1, TOP2A, TRIO, TSLIG3A, UBQLN1, USP8, USP9X, VPS41, WASF2, WDFY3, WDR59, WNK1, XIAP, XPO7, YAP1, YWHAH, ZBED6, ZBTB10, ZDHHC17, ZNF280D, ZNF703, ZNF740
